Organism: Homo sapiens
Source: Probes & Drugs

Targets (5):
- CAPN1 (calpain 1): biochemical pActivity 7.72
- CAPN2 (calpain 2): biochemical pActivity 6.92
- CTSB (cathepsin B): biochemical pActivity 6.12
- CTSL (cathepsin L): biochemical pActivity 9.19
- REP: biochemical pActivity 6.33

Compound: Calpain Inhibitor XII
